Structure: spinule
Species: Drosophila melanogaster
Database: Alliance of Genome Resources curated wild-type expression
Description: Small, sharply pointed, non-innervated cuticular process.
Identifier: FBbt:00007380
Parent terms: is a cuticular specialization

Genes expressed here (2):
- dsx (doublesex): (adult stage, in situ reporter) PMID:24991959
- Obp19d (Odorant-binding protein 19d): (adult stage, RNA in situ) PMID:27845621
